Gene set: nucleotidase activity
Species: Homo sapiens
Database: Harmonizome dataset GO Molecular Function Annotations 2015
Description: Catalysis of the reaction: a nucleotide + H2O = a nucleoside + phosphate. (Gene Ontology, GO_0008252)
Link: http://amigo.geneontology.org/amigo/term/GO:0008252
Set type: molecular function

Genes (14):
NT5M, NT5E, NT5DC2, NT5DC4, NT5DC1, BPNT1, NT5C1A, BPNT2, NT5DC3, NT5C3A, NT5C3B, ACP3, NT5C, NT5C2
